Organism: Mus musculus
Source: MouseCyc, ConsensusPathDB

Genes (23):
- Cdipt (CDP-diacylglycerol--inositol 3-phosphatidyltransferase)
- Pi4k2a (phosphatidylinositol 4-kinase type 2 alpha)
- Pi4k2b (phosphatidylinositol 4-kinase type 2 beta)
- Pi4ka (phosphatidylinositol 4-kinase alpha)
- Pi4kb (phosphatidylinositol 4-kinase beta)
- Pip4k2a (phosphatidylinositol-5-phosphate 4-kinase, type II, alpha)
- Pip4k2b (phosphatidylinositol-5-phosphate 4-kinase, type II, beta)
- Pip4k2c (phosphatidylinositol-5-phosphate 4-kinase, type II, gamma)
- Pip5k1a (phosphatidylinositol-4-phosphate 5-kinase, type 1 alpha)
- Pip5k1b (phosphatidylinositol-4-phosphate 5-kinase, type 1 beta)
- Pip5k1c (phosphatidylinositol-4-phosphate 5-kinase, type 1 gamma)
- Plcb1 (phospholipase C, beta 1)
- Plcb2 (phospholipase C, beta 2)
- Plcb3 (phospholipase C, beta 3)
- Plcd1 (phospholipase C, delta 1)
- Plcd3 (phospholipase C, delta 3)
- Plcd4 (phospholipase C, delta 4)
- Plce1 (phospholipase C, epsilon 1)
- Plcg1 (phospholipase C, gamma 1)
- Plcg2 (phospholipase C, gamma 2)
- Plch1 (phospholipase C, eta 1)
- Plch2 (phospholipase C, eta 2)
- Plcz1 (phospholipase C, zeta 1)

Pathway: D-myo-inositol (1,4,5)-trisphosphate biosynthesis
